# positive regulation of nitric oxide mediated signal transduction (GO:0010750)

Organism: Mus musculus
Source: miEAA, GO Annotations indirect mature

microRNAs (9):
mmu-miR-5101, mmu-miR-129-5p, mmu-miR-190a-5p, mmu-miR-30c-5p, mmu-miR-433-3p, mmu-miR-96-3p, mmu-miR-3088-3p, mmu-miR-30a-5p, mmu-miR-425-5p
